Cell type: Myeloid cell, Eye
Species: Mus musculus
Database: CellMarker 2.0
Cell Ontology: CL:0000763
Papers: A new neutrophil subset promotes CNS neuron survival and axon regeneration. Nature immunology 2020 (PMID 33106668)
Tissue: Eye
Condition: normal

Marker genes (6):
- Cd101 (CD101 antigen): experiment (PMID 33106668)
- Cd14 (CD14 antigen): experiment (PMID 33106668)
- Elastase: experiment (PMID 33106668)
- Ly6b (lymphocyte antigen 6 family member B): experiment (PMID 33106668)
- Ly6g (lymphocyte antigen 6 family member G): experiment (PMID 33106668)
- Mpo (myeloperoxidase): experiment (PMID 33106668)
